hyaluronan catabolic process
Homo sapiens, miEAA, miRPathDB GO Biological process mature

microRNAs (4):
hsa-miR-144-3p hsa-miR-15b-5p hsa-miR-199a-3p hsa-miR-663a
